Organism: Homo sapiens
Source: Harmonizome dataset DisGeNET Gene-Disease Associations
Set type: disease
Association: gene-disease associations curated from genetic association studies
Measurement: genetic association by data aggregation from genome-wide association and other genetic association studies

Genes (10):
CSHL1, GH1, GHRH, GNRH1, GNRHR, IRF6, KISS1, KISS1R, NR5A1, TACR3

Gene list: Idiopathic Growth Hormone Deficiency
Link: https://www.disgenet.org/browser/0/1/0/C0342381
